hemorrhagic fever, ebola
Homo sapiens, Harmonizome dataset GAD Gene-Disease Associations

Set type: disease
Association: gene-disease associations curated from genetic association studies
Measurement: genetic association by data aggregation from genome-wide association and other genetic association studies

Genes (17):
KIR2DS4 KIR2DS2 KIR2DL4 KIR2DP1 KIR3DL1 KIR2DL5B KIR2DL2 KIR2DS1 KIR3DP1 KIR3DS1 KIR2DS5 KIR2DL5A KIR2DL3 KIR2DS3 KIR2DL1 KIR3DL3 KIR3DL2
